Gene list: hsa-miR-4293
Species: Homo sapiens
Database: Harmonizome dataset TargetScan Predicted Nonconserved microRNA Targets
Link: http://www.targetscan.org/cgi-bin/targetscan/vert_70/targetscan.cgi?mirg=hsa-miR-4293
Set type: microRNA
Association: target gene-microRNA associations predicted using nonconserved miRNA seed sequences
Measurement: association by computational motif search

Genes (398):
RHOT1, SEPTIN10, RPL36A, GABRG1, ARSF, AKR1C2, ABHD16A, PTPDC1, BPTF, ZDBF2, MTFR1, MED8, PELI1, CLEC14A, ZNF528, FUS, PPIL3, ARL6IP6, EPHA5, YAP1, VPS26A, ASNS, WDR47, SELE, TRAF3IP2,
MLPH, SUDS3, DOP1B, TTC23, CASD1, SYNRG, ZNF81, AK2, WFDC13, SLAIN2, IBTK, NTRK2, CYCS, OLFML3, GUCY1B1, KIF4A, KIF4B, SRRM4, NHLRC3, MATN2, EIF3J, CFTR, SOWAHC, CCN3, SPIRE2,
AQP3, PRKCD, DMTF1, CLEC2B, PRAMEF16, LDAF1, MUC17, SERAC1, SSTR1, CHP1, EED, EEIG1, CEP164, LRP8, C1orf56, DCUN1D1, PGRMC2, YWHAG, HTR2B, SLC16A10, ABHD17C, MMGT1, SPIN4, ADGRB3, MMP11,
KCNA6, PECAM1, MARS2, GPX3, MACROH2A2, ADGRA3, THOC6, LBR, AXIN1, ARHGAP5, ZNF41, P4HA2, SHTN1, TRHDE, CYB5D1, FPR2, SELPLG, NBN, ZNF677, UBE2Q2, RRM2B, SLC6A15, SLC41A2, MED18, GABRR1,
RANBP17, EPHA10, RAD9A, SH3KBP1, ACP3, LONP2, TCOF1, HEMGN, MED15, EPB41L1, CYP20A1, ADARB1, REG3G, CR2, TRIM43, NIPAL3, TBC1D9, PROSER3, NOAZFP, DDHD2, RNF17, PGBD5, NFATC4, TRIM43B, RHOXF1,
SYN2, TLCD4, SIAH1, RABGGTA, DNAH5, LIN54, HINFP, MIMS2, SNX24, ANKRD34C, ERI2, CYB561A3, NKX3-1, RAB2B, SYNJ2BP, MCOLN3, KHSRP, FRA10AC1, PTGFR, ZNF655, DMXL2, VCPIP1, HOXA13, ZNF789, EPHA3,
SETDB2, PABIR2, CNTN2, VMA12, PDP2, LSM8, INF2, ARFGEF1, ZKSCAN3, HDAC1, PTGIS, ZNF783, COL24A1, DDX17, TMEM40, SPATA6L, PKDCC, SORCS3, TRNT1, INSIG2, DHX33, RAMP3, ACADSB, ADRA1A, ZSCAN25,
WAPL, OIP5, SPATS2L, CMTM3, SGO2, CALML4, CTNNBIP1, ERCC6L, RWDD4, SLC30A6, CABLES1, TAF8, SLC14A2, TMEM231, PSAP, ADAMTSL3, ZNF740, ITGAV, PRAMEF9, WWC3, PRAMEF4, KBTBD4, RASA3, CCN4, SAPCD2,
KLHL24, ANKRD22, PASK, STRIP2, SEPTIN9, PRAMEF15, PRKAG2, PRAMEF11, POGLUT3, DFFB, ZNF432, ADPRH, DESI2, APPL1, CDCA8, TPP1, ABR, PROSER2, ZNF264, AGTR2, CEP350, NKAIN1, PSME4, WDR36, WWP1,
SAYSD1, IAH1, PBOV1, KCNK2, PPP4R3B, KCNC1, PHF11, MAGOHB, GALNT13, CAPN5, AKAP17A, SLC26A2, TIPE2, MKNK1, HNRNPR, FXN, GFM1, NODAL, TAPT1, KIF16B, CRELD1, IFNAR1, PIP5K1B, TAB2, PRKCH,
ACAP3, SUMO1, METAP1, GPSM1, THUMPD3, UNC119, RNF8, SKP1, KCMF1, SAMD12, BLID, KCNA3, OSGEPL1, FLT1, TLN2, INTS9, RDH16, SREBF2, UBE2W, IL18RAP, SHISA5, ODF2, SPATA33, SIRPA, ELF2,
SPAG6, PIGY, RBM44, ANKRD49, WEE1, NR4A3, F2RL2, ZNF251, IP6K2, SLC13A2, FAM149B1, SAR1B, MAGI3, VASH1, VOPP1, ZBTB24, QRICH1, GBP5, USP20, HPS5, BEND7, SERPINB5, CPEB3, ZNF747, RHOF,
BRCA1, TRIM36, DHRS12, BACH1, LRTOMT, PEX5L, EPCIP, DGUOK, TWNK, IFI44L, TMED7-TICAM2, WDR44, PDSS2, POU6F1, CLLU1, PRR9, TANGO6, DIDO1, C5orf46, FCRL2, TIMM8B, FAM169A, TICAM2, GPR39, VCPKMT,
IQSEC1, CACYBP, TSFM, UBAC2, PAGE1, CYS1, ENKUR, FRK, ZFPM2, C18orf32, SLC1A1, SFT2D3, STX11, MTPN, ZNF449, SEC14L3, ELOVL6, PARVA, TAT, HPS3, ELP6, TCP10L2, CYSLTR2, RPL17-C18orf32, ZIC3,
UQCR11, TMA16, OXCT1, SIAE, IL17D, NYAP2, CEP55, RMI1, JAG2, ARFGAP2, CCNYL1, DISC1, ABHD11, DHFR2, SEH1L, TRAPPC10, NSUN7, STPG2, PLPP6, PIAS3, KPNA1, PTTG1IP, CASP12, DBX2, ARVCF,
PPT1, PPFIBP1, PPFIA1, GABBR2, MID1, GALNT16, ZNF106, FNBP1L, NGDN, LRP6, ATOSB, ASB6, POLR2L, ADAR, USP45, SLC1A4, GREB1, CIAO1, ZNF407, DCAF12, C5orf47, CHTF8, NDUFS2
